glycosaminoglycan metabolic process (GO:0030203)
Homo sapiens, miEAA, GO Annotations indirect mature

microRNAs (130):
- hsa-miR-6799-5p
- hsa-miR-4649-3p
- hsa-miR-3926
- hsa-miR-1827
- hsa-miR-3122
- hsa-miR-1343-5p
- hsa-miR-192-5p
- hsa-miR-152-3p
- hsa-miR-6763-5p
- hsa-miR-30b-3p
- hsa-miR-4768-3p
- hsa-miR-1226-3p
- hsa-miR-6808-5p
- hsa-miR-1247-3p
- hsa-miR-3689c
- hsa-miR-940
- hsa-miR-665
- hsa-miR-5588-3p
- hsa-miR-20b-3p
- hsa-miR-6511a-5p
- hsa-miR-6513-5p
- hsa-miR-3689b-3p
- hsa-miR-6883-5p
- hsa-miR-6787-5p
- hsa-miR-300
- hsa-miR-3913-5p
- hsa-miR-4533
- hsa-miR-939-5p
- hsa-miR-361-3p
- hsa-miR-1910-3p
- hsa-miR-4259
- hsa-miR-3914
- hsa-miR-3606-5p
- hsa-miR-650
- hsa-miR-324-5p
- hsa-miR-3978
- hsa-miR-548s
- hsa-miR-6779-5p
- hsa-miR-3150a-3p
- hsa-miR-381-3p
- hsa-miR-1908-5p
- hsa-miR-6765-5p
- hsa-miR-4667-5p
- hsa-miR-4746-3p
- hsa-miR-548c-3p
- hsa-miR-6888-5p
- hsa-miR-3665
- hsa-miR-5186
- hsa-miR-4635
- hsa-miR-30c-2-3p
- hsa-miR-377-5p
- hsa-miR-1825
- hsa-miR-7160-5p
- hsa-miR-887-5p
- hsa-miR-615-3p
- hsa-miR-6086
- hsa-miR-3147
- hsa-miR-148a-3p
- hsa-miR-20a-5p
- hsa-miR-1587
- hsa-miR-148b-3p
- hsa-miR-335-5p
- hsa-miR-6818-3p
- hsa-miR-24-3p
- hsa-miR-1304-5p
- hsa-miR-16-5p
- hsa-miR-92a-3p
- hsa-miR-215-5p
- hsa-miR-6849-3p
- hsa-miR-4728-5p
- hsa-miR-2467-3p
- hsa-miR-4284
- hsa-miR-18a-5p
- hsa-miR-450a-1-3p
- hsa-miR-767-5p
- hsa-miR-30c-1-3p
- hsa-miR-657
- hsa-miR-4674
- hsa-miR-4684-3p
- hsa-miR-5699-3p
- hsa-miR-500a-3p
- hsa-miR-4683
- hsa-miR-6895-3p
- hsa-miR-4700-5p
- hsa-miR-4433a-3p
- hsa-miR-32-5p
- hsa-miR-6780a-5p
- hsa-miR-4767
- hsa-miR-3612
- hsa-miR-5092
- hsa-miR-339-5p
- hsa-miR-298
- hsa-miR-8089
- hsa-miR-4537
- hsa-miR-6788-5p
- hsa-miR-1273h-5p
- hsa-miR-4421
- hsa-miR-663a
- hsa-miR-26b-5p
- hsa-miR-2114-5p
- hsa-miR-19b-3p
- hsa-miR-6771-3p
- hsa-miR-6893-5p
- hsa-miR-5690
- hsa-miR-106a-3p
- hsa-miR-4722-5p
- hsa-miR-382-5p
- hsa-miR-92b-3p
- hsa-miR-3190-5p
- hsa-miR-149-3p
- hsa-miR-3620-5p
- hsa-miR-7977
- hsa-miR-4684-5p
- hsa-miR-6825-5p
- hsa-miR-3689a-3p
- hsa-miR-363-3p
- hsa-miR-495-5p
- hsa-miR-8485
- hsa-miR-7106-5p
- hsa-miR-320a-3p
- hsa-let-7b-5p
- hsa-miR-3175
- hsa-miR-1301-3p
- hsa-miR-4257
- hsa-miR-93-5p
- hsa-miR-367-3p
- hsa-miR-6785-5p
- hsa-miR-6720-3p
- hsa-miR-593-3p
- hsa-miR-25-3p
